Relations of Homo sapiens TOPBP1 in MSigDB transcription factor motif sets, through Pathway Commons

TOPBP1 has its expression controlled by E2F1; E2F4; MAZ; POU2F1; RB1; TFDP1; TFDP2.